Organism: Homo sapiens
Source: Harmonizome dataset GO Biological Process Annotations 2025
Set type: biological process
Association: gene-biological process associations from curated gene annotations
Measurement: association by literature curation

Genes (7):
- QRICH1 (glutamine rich 1)
- RPAP2 (RNA polymerase II associated protein 2)
- EIF2S1 (eukaryotic translation initiation factor 2 subunit alpha)
- EIF2AK3 (eukaryotic translation initiation factor 2 alpha kinase 3)
- ATF4 (activating transcription factor 4)
- DDIT3 (DNA damage inducible transcript 3)
- NFE2L2 (NFE2 like bZIP transcription factor 2)

Gene set: PERK-mediated unfolded protein response
Link: http://amigo.geneontology.org/amigo/term/GO:0036499
